Organism: Homo sapiens
Source: Enrichr library DSigDB
Set type: genes related to a drug: targets, kinase assay hits, perturbation signatures and literature links
Resource: http://tanlab.ucdenver.edu/DSigDB/DSigDBv1.0/

Genes (13):
RXRA TPM3 AR CYP19A1 NR1H4 TPR ESR1 NR3C1 CCND1 NFE2L2 CYP51A1 TCF7L1 NCOA4

Set: Penconazole CTD 00003093
